PTBP1 (Homo sapiens): relations recorded in MSigDB transcription factor motif sets

PTBP1 has its expression controlled by HNF1A; MAZ; YY1; ZBTB14.